Organism: Sus scrofa
Source: Gene Ontology annotations
Aspect: biological process
Evidence codes: IBA biological aspect of ancestor; IEA electronic annotation

Genes annotated directly (3):
- ABCD1 (ATP binding cassette subfamily D member 1): involved in, IEA
- LONP2 (lon peptidase 2, peroxisomal): involved in, IEA
- TYSND1 (trypsin like peroxisomal matrix peptidase 1): involved in, IBA; IEA

Further genes annotated to more specific terms (5):
- ABCD2 (ATP binding cassette subfamily D member 2)
- ACACB (acetyl-CoA carboxylase beta)
- IRS1 (insulin receptor substrate 1)
- IRS2 (insulin receptor substrate 2)
- TWIST1 (twist family bHLH transcription factor 1)

GO term: regulation of fatty acid beta-oxidation
Any process that modulates the frequency, rate or extent of fatty acid bbeta-oxidation.
Identifier: GO:0031998
Parent terms: is a regulation of fatty acid oxidation; is a regulation of lipid catabolic process
Regulates: regulates fatty acid beta-oxidation
Child terms with annotated genes: negative regulation of fatty acid beta-oxidation (1); positive regulation of fatty acid beta-oxidation (5)
